Organism: Homo sapiens
Source: DrugCentral

Targets (7):
- ABCB1 (ATP binding cassette subfamily B member 1): pIC50 6.821; transporter
- GABRA1 (gamma-aminobutyric acid type A receptor subunit alpha1): agonist; mechanism of action; ion channel
- GABRA2 (gamma-aminobutyric acid type A receptor subunit alpha2): agonist; mechanism of action; ion channel
- GABRA3 (gamma-aminobutyric acid type A receptor subunit alpha3): agonist; mechanism of action; ion channel
- GABRA5 (gamma-aminobutyric acid type A receptor subunit alpha5): agonist; mechanism of action; ion channel
- GABRB3 (gamma-aminobutyric acid type A receptor subunit beta3): agonist; mechanism of action; ion channel
- GABRG2 (gamma-aminobutyric acid type A receptor subunit gamma2): agonist; mechanism of action; ion channel

Compound: meprobamate
